cobalamin transport
Xenopus tropicalis, Gene Ontology annotations

The directed movement of cobalamin (vitamin B12), a water-soluble vitamin characterized by possession of a corrin nucleus containing a cobalt atom, into, out of or within a cell, or between cells, by means of some agent such as a transporter or pore.

Identifier: GO:0015889
Synonyms: vitamin B12 transport
Parent terms: is a vitamin transport; is a nitrogen compound transport
Aspect: biological process
Evidence codes: IBA biological aspect of ancestor; IEA electronic annotation

Genes annotated directly (2):
- cblif (cobalamin binding intrinsic factor): acts upstream of or within, IEA | involved in, IBA
- tcn2 (transcobalamin 2): acts upstream of or within, IEA | involved in, IBA
